Organism: Homo sapiens
Source: DSigDB
Evidence: PubChem bioassay activity

Targets (2):
- GMNN (geminin DNA replication inhibitor): Potency 0.6513 uM
- TDP1 (tyrosyl-DNA phosphodiesterase 1): Potency 0.6513 uM; Potency 1.1582 uM

Compound: NSC99445
